# cela1

Organism: Homo sapiens
Source: Harmonizome dataset GeneRIF Biological Term Annotations
Set type: biological term
Association: gene-biological term associations from literature-supported statements describing functions of genes
Measurement: association by literature curation

chymotrypsin-like elastase family, member 1. Elastases form a subfamily of serine proteases that hydrolyze many proteins in addition to elastin. Humans have six elastase genes which encode the structurally similar proteins elastase 1, 2, 2A, 2B, 3A, and 3B. Unlike other elastases, pancreatic elastase 1 is not expressed in the pancreas. To date, elastase 1 expression has only been detected in skin keratinocytes. Clinical literature that describes human elastase 1 activity in the pancreas or fecal material is actually referring to chymotrypsin-like elastase family, member 3B. [provided by RefSeq, May 2009] (NCBI Entrez Gene Database, 1990)

Genes (3):
CELA1, HSPG2, KCNK5
